# PMC3729750-NIHMS493477-supplement-1.doc-9-Supplementary Table 10A Comparison Of Gene Expression Profiles Between Cases With Activated SETBP1 High Expression And Mutation And SETBP1 Lower Expression SETBP1

Organism: Homo sapiens
Source: Enrichr library Rummagene transcription factors
Set type: gene sets mined from supplementary tables of open-access papers
Resource: https://rummagene.com/

Genes (189):
SLC38A1, NIPAL2, HEG1, MAN1A1, HLF, GBP3, PDE4DIP, GNB5, CHRDL1, PTAR1, IQGAP2, SHANK3, CLEC4C, YPEL1, CCDC183, GPRASP1, APOBEC3G, ATP10A, STARD9, FCMR, FUCA2, FMNL3, ANKRD13A, INHBA, ETS1,
YWHAZ, TCF4, LRMDA, RMC1, SPON1, CREBBP, PPP1R16B, FAR2, SDK2, AMIGO2, NRIP1, NSUN3, MEF2C, ANKRD6, PAXX, RANBP2, SP4, NPR3, CXXC5, GZMB, JCAD, SNED1, PPM1J, DMRTC1, SIPA1L1,
PLCB1, BAALC, FLNB, MST1R, LYSMD2, HMGA2, HOOK1, GZMH, PRKD2, DTX3, SH3BP4, STAMBPL1, LIMS1, DDR1, PAN3, ADI1, TCF7, CD5, SCN3A, APOBEC3D, UBASH3B, STRBP, UGCG, CCDC50, NOVA1,
TMEM63A, TNFSF4, ERN1, HLA-DRB4, WWTR1, ADGRG1, RIMKLB, TNFRSF21, PPP3CC, DLL1, TTC28, HLA-DRB1, BLNK, GBP1, HELZ2, GNG11, CEP135, TMEM263, PLCG1, CDH4, PAQR6, IL16, PHF11, SLC15A4, PROM1,
APOBEC3F, SH3TC1, PLCL2, AJAP1, MYZAP, STMN3, TNRC6B, SLC25A30, PPP6R2, BCL11A, SNRPN, ERICH1, NCOA7, SDE2, CBX7, KLHL6, ZC3H12C, DNTT, ADGRL1, SYNE1, S1PR5, TSPYL2, SMAD1, IFNLR1, EVL,
APOBEC3B, PRKCH, SNURF, SETBP1, TAP2, SLC2A5, OPTN, ISG20, JAKMIP2, PLCXD2, AFF3, CYTH4, APOBEC3H, ZNF496, KLHL3, PCDHGA1, MARCHF9, MAML2, DEPP1, DMRTC1B, SPTBN1, GCOM1, KAT6A, AKAP13, CARD11,
SLC37A3, ARPC5L, GBP2, RUBCNL, DAPK1, HLA-DRB3, DLK1, CREBRF, RERE, RETREG1, BEND7, CACNA2D2, TSPAN7, SLC44A3, PRKCB, MAST4, VAV3, DLG3, TMEM268, PYCR2, MAP3K14, SELL, MLLT3, DLGAP2, PARP12,
POLR2M, COBLL1, OSBPL3, PTK2, TMEM204, HLA-DRB5, LRRN2, DGKE, CAND2, IRF7, TFPI, ST3GAL1, MTMR1, MEF2A

Study: PMC3729750
